Organism: Sus scrofa
Source: Gene Ontology annotations
Aspect: cellular component
Evidence codes: IBA biological aspect of ancestor; IEA electronic annotation

Genes annotated directly (1):
- PPCDC: part of, IBA; IEA

GO term: phosphopantothenoylcysteine decarboxylase complex
A protein complex that catalyzes decarboxylation of 4'-phosphopantothenoylcysteine to yield 4'-phosphopantetheine; this is the third step in the biosynthesis of Coenzyme A. The complex is homotrimeric in many eukaryotes, but is a heterotrimer in Saccharomyces.
Identifier: GO:0071513
Parent terms: is a catalytic complex; part of cytoplasm
